Transcription factor: ZNF546 (zinc finger protein 546)
Species: Homo sapiens
Database: ChEA3 tissue library, other lower GI
Content: genes co-expressed with the factor in samples of this tissue

Co-expressed genes (300):
ZNF431, ZNF675, ZNF568, SANBR, ZNF529, SCAI, ZNF891, ZNF737, ZNF43, CCDC66, HAUS3, ZNF667, GPR137C, ZNF197, ZNF799, CEP83, ALG11, ARID4B, ZNF470, NSUN3, ZNF708, CCDC91, ZNF429, USP8, RBM41,
SEC22A, ZNF573, ZNF268, GVQW1, ST8SIA5, SMC5, ZNF493, CEP97, ATXN3, ZNF85, ZNF790, DTWD2, KRR1, GTPBP10, ZNF626, SCAF11, RAD17, ZNF639, USP49, DNAL1, EFCAB13, NAA15, NEMF, ZNF816, MYLK3,
CCT6A3P, ZNF257, CCDC148, ZNF674, CTDSPL2, ANKRD26, CEP43, ZNF439, HOOK3, ZNF566, ZNF555, GCFC2, SAMD3, ZNF605, CEP290, ZFYVE16, SLFN12L, U2SURP, CUL5, TYW5, ZNF37BP, DENND2C, SENP7, RP11-255H23.2, FBXO22,
N4BP2L2, ZNF37A, TLCD5, PHIP, PAPOLG, ZNF615, TRMT9B, ZNF253, CA5B, TAF1B, CSPG4P12, ZNF681, CRPPA, CTD-2245F17.3, FZD3, RGS22, ZNF559, BTBD8, KIF3A, AC074141.3, ICA1L, MRPL42, ORC2, LLPH, MDM2,
SEPTIN14, BDP1, MTBP, ZNF480, NSD3, QTMAN, DYNAP, ZNF430, ZNF702P, AGO3, TRIM13, POLK, MPV17L, ODF2L, RBM39, UTP15, ZNF680, ST8SIA1, NRG4, ZNF100, CEP85L, SMIM14, EXOC1, DBT, ZFP30,
VNN3P, ZNF483, SERPINA10, TTC34, AFG2A, CARF, TSGA10, PDE6C, CEP57L1, RNF180, SPEF2, EFCAB7, GPR135, AC026348.1, XRCC2, ASB4, GGNBP1, PCDHB19P, RUFY2, ZNF595, PUS7L, ZNF264, GEN1, ZNF200, ALG10B,
TEX9, NAA35, ZNF571, NPAT, PGBD4, RFX3, CLHC1, AC007000.10, CCDC39, RAD9B, LRGUK, CBR4, ZMYM6, HACE1, KLLN, TEX35, ZNF701, ZNF487, RP11-313J2.1, OTUD6B, POU5F2, CAPS2, ATP6AP1L, ZNF813, EFCAB6,
AL596220.1, ZNF678, ZNF826P, ATAD5, QTRT2, AACSP1, IFT81, NPAP1, MDM4, SNRNP48, SREK1, G2E3, PPM1K, ZNF107, ZNF280D, RRN3P1, ZNF14, CCDC125, CEP70, PURA, UEVLD, C5orf34, ARID4A, ATRX, EDRF1,
ZNF432, ZNF44, TTC3P1, ZNF670-ZNF695, ZNF714, KCNV1, REST, DENND6A, TMEM68, AEBP2, RGS17, DGKH, ZBED8, ZNF260, ZNF772, RUFY3, CCDC138, DHX36, ZNF441, PIAS2, MRE11, TAS2R20, PAWR, LECT2, BICD1,
IFT80, NOX4, CEP162, ICE2, NUP107, ZNF782, PHF6, SP4, RP11-274B21.1, GSTCD, CFAP69, DNTTIP2, DPH6, SPATA6, ZNF419, CNOT7, RP11-646I6.3, FRRS1L, ZNF254, SPRY3, S100PBP, PGGT1B, PFN1P2, TAFA2, THAP5,
RP11-522B15.6, THOC2, GPALPP1, ZNF93, CSMD3, AGBL3, HERC4, ZNF780B, INSL4, OR11A1, FGF12, TAPT1, UBE2Q2P2, RAD50, C5orf24, BNIP3P26, ZNF175, HTRA4, FAM47E, KRIT1, UTS2B, ZNF736, AK9, WHAMMP3, DPY19L1P1,
DZANK1, ESCO1, PSMD12, ZNF320, ZNF180, KLHL7, SUZ12, NAA16, NPHP3, TMEM232, AMER2, INTU, ZFP14, HYCC2, ZFP82, EFCAB5, DCAF10, ZNF506, PRKAA2, MAK, SPDYA, FANCM, EVI5, ZNF117, ZNF721
